PMC5441529-41537 2017 10 MOESM5 ESM.xlsx-Perturbagen Comparison-79 Common Elements In RA-KD-Therapeuti And SZ-KD-Causative AR
Homo sapiens, Enrichr library Rummagene transcription factors

Study: PMC5441529
Set type: gene sets mined from supplementary tables of open-access papers
Resource: https://rummagene.com/

Genes (77):
CAT GPR19 COPB2 RAP1GDS1 BRD2 NONO GFPT1 EGR2 DHCR24 EIF2S2 NSDHL BCL2L1 DNAJC15 FGFR1 KTN1 RXRB SLC22A5 COPA PIK3C2B LSR HDAC3 CDA HOXC9 RAB5B ADRA2C
DNAJB2 TIMP2 P3H1 ADCY9 TMED7-TICAM2 RAD1 DYNLL1 PYCR1 PGM1 TBK1 BLVRA SLC25A5 PPP2R3C MTRR SRRT C1QTNF6 MBTPS1 TMED7 IKZF1 KARS1 NFIC DAP ABCC5 ACAA1 PPP4C
SAP18 EIF4B TCF12 CCT8 PRP4K NEK2 GRN EIF2B3 NUP133 CHAC1 DDX42 ALDH4A1 ADRB2 TP53 MCM4 SPDEF VRK2 GLI1 TM9SF3 HOXA9 CTLA4 UBA52 AFG3L2 PNKP HNF4A
POLG2 GNPDA1
